POLE
Homo sapiens, miEAA, NPInter mature

microRNAs (15):
hsa-miR-33b-3p, hsa-miR-6504-3p, hsa-miR-184, hsa-miR-485-3p, hsa-miR-149-3p, hsa-miR-330-3p, hsa-miR-744-3p, hsa-miR-326, hsa-miR-539-3p, hsa-miR-100-5p, hsa-miR-296-3p, hsa-miR-324-3p, hsa-miR-874-3p, hsa-miR-93-3p, hsa-miR-3064-3p
